Organism: Homo sapiens
Source: Enrichr library ARCHS4 IDG Coexp
Set type: genes whose expression correlates most with the named gene across public RNA-seq samples
Resource: http://amp.pharm.mssm.edu/archs4

Genes (299):
ACSL6 ACTL6B ADCY1 ADGRB3 ADGRL3 AJAP1 AKAP5 AL365202.1 AMER2 ANK2 ANKRD36 ANKRD36B ANKS1B ANO3 AP006285.1 AP006285.2 AP3B2 APBA1 APC ARHGDIG ARHGEF9 ARNT2 ASTN1 ATL1 ATP2B2
ATP2B3 ATP6V1G2 ATP8A2 ATP9A BEND6 BMERB1 BSN BTBD8 BTNL2 C11orf87 C12orf76 C2orf81 C2orf92 CACNA1E CACNB4 CACNG8 CADM2 CADM3 CALM1 CALN1 CAMK2B CCDC38 CDH7 CDK5R1 CDKL5
CHL1 CHN1 CLASP2 CLCN4 CLIP3 CLMP CLVS2 CNDP1 CNKSR2 CNTN1 CREG2 CRMP1 CSRNP3 CTC-281F24.3 CTNNA2 CTNND2 CTTNBP2 DAAM1 DAB1 DCLK1 DCTN3 DCX DGKB DIRAS2 DISP2
DLG2 DLGAP1 DNAJB14 DNAJC6 DNM3 DOCK3 DOK6 DPP6 DPYSL2 DYNC1I1 EFR3B ELMOD1 ENO2 ENOPH1 EPM2AIP1 FAM171B FAXC FBXO25 FGF13 FKBP4P1 FOXL2NB FRMPD4 FRRS1L FUT9 FXYD6
GABBR2 GABRA1 GABRA3 GABRA4 GABRB3 GABRG2 GDAP1 GDPD1 GLRA2 GNAL GNAO1 GPHN GPR155 GRIA1 GRIA2 GRIA3 GRIK2 GRIK3 GRIN2A GRIN2B GRM5 GRM7 GUCY1A2 HECW1 HPCA
HPCAL4 IDS INSYN1 IZUMO2 JPH4 KALRN KCNA1 KCNA2 KCNA4 KCNC2 KCND2 KCNQ2 KCNQ3 KIAA1549L KIDINS220 KIF1B KIF3A KIF3C KIF5A KIFAP3 KLC1 KSR2 LMO3 LONRF2 LRRC7
LRRTM4 MAGI2 MAP1B MAP2 MAPK10 MAPK8IP2 MAPT MAST1 MCF2L2 MN1 MPPED1 MTF2 MTND4P30 MYT1L NALCN NAP1L3 NAPB NBEA NCAM1 NDRG4 NEXMIF NFIB NKIRAS1 NLGN3 NMNAT2
NOL4 NPFFR1 NRXN3 NSG2 NTRK3 NUDT3 OPCML OR7D2 PAK3 PAK5 PCDHA9 PCDHB13 PCLO PDE10A PDE1B PEX5L PFN1P8 PGBD5 PGM2L1 PHACTR3 PHB1P19 PIANP PKD1L2 PLCB1 PLPPR4
PNMA2 PPEF1 PPFIA2 PPP1R9A PPP2R2B PPP2R2C PPP2R3A PREPL PRKACB PRR19 PRRT2 PSD3 PTPN5 PTPRD PTPRO RAB3A RBBP4 RBFOX1 RBFOX3 RGS7 RGS7BP ROBO2 RORB RP11-195B21.3 RP11-211A18.2
RP11-268I9.1 RP11-307A17.2 RP11-566K19.12 RP11-586D19.1 RP11-651P23.2 RP3-403A15.5 RTN1 RTN3 RUNDC3A RUNX1T1 SCN1A SCN2A SCN2B SCN3A SCN3B SCN8A SEPTIN3 SEZ6 SGIP1 SH3GL2 SIAH3 SLC12A5 SLC22A14 SLC24A2 SLC4A10
SLITRK3 SNAP25 SNAP91 SNX13 SOX4 SPATA33 SRGAP3 SSBP2 ST8SIA3 STXBP1 SULT4A1 SV2A SV2B SV2C SVOP SYN2 SYT1 SYT11 SYT14 SYT16 TIAM2 TM2D3 TMEM108 TMEM130 TMEM150C
TMEM266 TMEM59L TMOD2 TRIM2 TRIM73 TRMT9B TSPAN7 TSPYL4 TTBK1 TTC3 TTLL7 UNC13C UNC80 VAMP2 VSNL1 WDR17 XKR4 ZBTB8B ZEB2 ZNF483 ZNF665 ZNF713 ZNF716 ZNF891

Set: GPR12 IDG GPCR ARCHS4 coexpression
